GO term: metalloaminopeptidase activity
Species: Drosophila melanogaster
Database: Gene Ontology annotations
Description: Catalysis of the hydrolysis of a single N-terminal amino acid residue from a polypeptide chain by a mechanism in which water acts as a nucleophile, one or two metal ions hold the water molecule in place, and charged amino acid side chains are ligands for the metal ions.
Identifier: GO:0070006
Parent terms: is a aminopeptidase activity; is a metalloexopeptidase activity
Aspect: molecular function
Evidence codes: IBA biological aspect of ancestor; IDA direct assay; IEA electronic annotation; IKR key residues; ISS sequence or structural similarity

Genes annotated directly (8):
- ApepP (Aminopeptidase P): enables, IDA PMID:11872174; IEA
- CG13630 (uncharacterized protein): enables, IEA; IBA
- CG32454 (uncharacterized protein): enables, IEA
- CG5188 (uncharacterized protein): enables, IEA; IBA
- CG9581 (uncharacterized protein): enables, IEA; ISS
- Dip-C (Dipeptidase C): enables, IEA
- grsm (granny smith): enables, IDA PMID:30802236
- und (uninitiated): enables, IEA

Genes annotated directly: enables, IBA (15):
CG11951 CG31198 CG31233 CG31343 CG31445 CG32473 CG3502 CG42335 CG46339 CG7653 CG8773 CG8774 Psa SP1029 superdeath

Shown not to apply (12):
- CG5849 (uncharacterized protein): enables, IBA
- S-Lap8 (Sperm-Leucylaminopeptidase 8): enables, IKR PMID:21466698
- S-Lap1 (Sperm-Leucylaminopeptidase 1): enables, IDA PMID:30802236
- CG40470 (uncharacterized protein): enables, IBA
- S-Lap7 (Sperm-Leucylaminopeptidase 7): enables, IKR PMID:21466698
- S-Lap3 (Sperm-Leucylaminopeptidase 3): enables, IKR PMID:21466698
- S-Lap2 (Sperm-Leucylaminopeptidase 2): enables, IKR PMID:21466698; ISS
- S-Lap5 (Sperm-Leucylaminopeptidase 5): enables, IKR PMID:21466698
- CG4467 (uncharacterized protein): enables, IBA
- Taf2 (TBP-associated factor 2): enables, IKR PMID:9501971
- S-Lap4 (Sperm-Leucylaminopeptidase 4): enables, IKR PMID:21466698
- loopin-1 (loopin-1): enables, IKR PMID:21466698; IDA PMID:30802236
